microRNA set: TIMM8B
Species: Homo sapiens
Database: miEAA, miRTarBase mature

microRNAs (24):
- hsa-miR-100-3p
- hsa-miR-124-3p
- hsa-miR-129-5p
- hsa-miR-1587
- hsa-miR-3620-5p
- hsa-miR-4307
- hsa-miR-4492
- hsa-miR-4498
- hsa-miR-4656
- hsa-miR-4659a-5p
- hsa-miR-4659b-5p
- hsa-miR-4675
- hsa-miR-4716-5p
- hsa-miR-4741
- hsa-miR-4776-3p
- hsa-miR-5001-5p
- hsa-miR-5587-5p
- hsa-miR-5590-5p
- hsa-miR-570-3p
- hsa-miR-578
- hsa-miR-627-3p
- hsa-miR-6829-5p
- hsa-miR-762
- hsa-miR-8077
